Regulator: BTF3 (basic transcription factor 3)
Species: Homo sapiens
Database: RegNetwork

Targets (12):
- ABL2 (ABL proto-oncogene 2, non-receptor tyrosine kinase)
- ATM (ATM serine/threonine kinase)
- CSNK2B (casein kinase 2 beta)
- EPHB2 (EPH receptor B2)
- HPSE2 (heparanase 2 (inactive))
- IRAG1 (inositol 1,4,5-triphosphate receptor associated 1)
- MADCAM1 (mucosal vascular addressin cell adhesion molecule 1)
- MED21 (mediator complex subunit 21)
- NFKB1 (nuclear factor kappa B subunit 1)
- POLR2B (RNA polymerase II subunit B)
- RRAS2 (RAS related 2)
- SSPN (sarcospan)
